# PMC9996951-40659 2023 417 MOESM3 ESM.xlsx-Osteo Vs MSC Array2 Hypo Er Txt-1 UCSC NAME MSC

Organism: Homo sapiens
Source: Enrichr library Rummagene transcription factors
Set type: gene sets mined from supplementary tables of open-access papers
Resource: https://rummagene.com/

Genes (1226):
A4GNT, AADACL4, ABCA13, ABCA4, ABHD3, ABI3BP, ABTB2, ACACA, ACLY, ACTA2, ACTN1, ACTRT1, ADAM19, ADAMTS12, ADAMTS13, ADAMTS14, ADAMTS17, ADAMTS2, ADAMTS3, ADAMTS8, ADAR, ADCY4, ADGRF4, ADGRL4, ADIPOQ,
ADPRHL1, ADRA2B, AEBP1, AFAP1, AFF4, AGAP2, AGO2, AGO4, AGRN, AHCYL1, AHDC1, AK5, AKAP1, AKR7A2, AKR7A3, AKR7L, ALAD, ALDH1A3, ALG12, ALPK2, ALPL, AMBRA1, AMPD3, ANAPC2, ANGPT1,
ANGPT4, ANK1, ANK3, ANKFN1, ANKRD1, ANKRD10, ANKRD44, ANKRD6, ANO6, AOX1, APBB2, APOL1, APOL2, APOL6, AQP4, ARF1, ARFGEF3, ARFIP2, ARHGAP1, ARHGAP15, ARHGAP22, ARHGAP26, ARHGEF10, ARHGEF10L, ARHGEF19,
ARID5B, ARL15, ARMC7, ARSB, ASAP1, ASB1, ASB13, ASB2, ASIC5, ASTL, ATAD3A, ATAD3B, ATAD3C, ATF6B, ATG5, ATG7, ATM, ATP10A, ATP10D, ATP2A1, ATP6V0D1, ATP6V1H, ATP8B3, ATP8B4, ATP9A,
ATXN7L1, AUTS2, B4GALNT4, B9D1, BABAM2, BASP1, BATF, BBS9, BCAT1, BCL2L14, BCL2L15, BCL6, BCOR, BEND5, BEND6, BHLHA9, BICD2, BICRA, BIN3, BLCAP, BMF, BNC2, BOC, BORCS6, BRCA1,
BRICD5, BRINP2, BRPF1, BRS3, BSG, BSND, BTBD19, BTN1A1, C1QA, C6, CA12, CA9, CACNA1C, CACNA1D, CACNA1H, CACNA2D2, CACNB2, CAMKK1, CAMTA1, CAPN2, CARNS1, CASS4, CASTOR1, CASZ1, CAVIN4,
CBX1, CCDC12, CCDC190, CCDC85C, CCL2, CCL24, CCN1, CCNY, CD200R1, CD200R1L, CD248, CD36, CD82, CD9, CD96, CDA, CDC42, CDC42BPB, CDC42EP3, CDH13, CDHR4, CDK15, CDKAL1, CDR2, CDRT4,
CELF3, CELF4, CELSR1, CENPA, CENPF, CENPH, CEP41, CEP85, CFAP100, CFAP119, CHD2, CHGA, CHN2, CHRDL2, CHRM1, CHRM5, CHRNA6, CHRNA9, CHST15, CLASP1, CLEC16A, CLIP1, CLMP, CLU, CMIP,
CMSS1, CMTM1, CMTM2, CMYA5, CNIH2, CNKSR3, CNNM1, CNTN5, COBL, COL11A2, COL12A1, COL14A1, COL16A1, COL18A1, COL1A1, COL4A2, COL6A1, COPS8, CORO1C, COX6B2, CPED1, CPNE4, CPNE5, CREB3L1, CREB3L2,
CREB3L3, CREBBP, CRH, CRIM1, CRTC3, CRYBB1, CSF1, CSF2, CSGALNACT1, CSNK1E, CSPG4, CSRP1, CTDSPL, CTSK, CUEDC1, CUL1, CUX1, CXCL12, CXCL14, CXCR2, CXXC5, CYB5R3, CYBRD1, CYFIP1, CYGB,
CYRIA, CYRIB, CYTH3, DAAM1, DAAM2, DAB1, DAP, DAXX, DCAF5, DCHS2, DCP2, DDAH1, DDC, DDR1, DDX28, DDX42, DENND2B, DENND2D, DENND3, DENND4A, DGKB, DGKH, DGKI, DGKZ, DHCR24,
DHRS3, DIAPH3, DIDO1, DIO1, DIP2C, DIPK1A, DIXDC1, DLC1, DLST, DMKN, DNAH17, DNAJB6, DNHD1, DNM3, DOCK5, DOK2, DPF3, DPYSL2, DRC5, DSG3, DST, DTNA, DTYMK, DUSP5, DVL1,
DVL1P1, DVL3, DYNC1H1, DZIP1, EAF1, EBF3, ECE1, EFCAB11, EFCAB14, EHD1, EHF, EHMT1, EIF3G, EIF4EBP1, EIF5B, ELF5, ELK3, ELL, ELOC, EMC8, EME2, EML1, EMP3, ENC1, ENDOD1,
ENGASE, ENTPD1, ENTPD6, ENTREP2, EOGT, EPB41, EPHA2, EPHB2, EPHX1, EPN1, EPS15L1, EPS8, ERBB4, ERC1, ERC2, ERGIC1, ERN1, ESYT2, ETNK2, ETV6, EVA1C, EVC, EVC2, EXOC8, EXOSC7,
EXT2, EXTL1, EYA4, F5, FADS2, FAF1, FAM117A, FAM174B, FAM193A, FAM20C, FAM221B, FAM50B, FAM53B, FAP, FARS2, FARSA, FAT1, FBH1, FBN1, FBXL7, FBXO6, FBXW8, FGF1, FGF17, FHIP2A,
FHL2, FIBCD1, FIBP, FKBP5, FLNB, FLOT1, FMN2, FMNL2, FNDC3A, FNDC3B, FOLR1, FOXI3, FOXK1, FOXN3, FOXP1, FRMD4A, FRMD5, FSIP1, FSTL4, FTO, FUCA1, FYB2, FYN, FZD4, FZD5,
GABBR2, GAL3ST1, GALNS, GALNT10, GALNT15, GALNT18, GALNT2, GALNT5, GALNTL6, GATB, GCLM, GCNT2, GDPD5, GET4, GFPT2, GGACT, GGCT, GIPC2, GJD4, GLI2, GLIS1, GLS, GLYAT, GMDS, GNE,
GNG12, GOLGA3, GPC6, GPNMB, GPR157, GPR176, GPR183, GPR37L1, GPR88, GRAMD1B, GRAMD2B, GRAMD4, GRB10, GRB14, GRB2, GREB1, GRIA4, GRK5, GRM3, GSTT4, GTF2F2, GTF2IRD1, GTF3C1, GTPBP1, GUCY1A2,
H2BW1, H6PD, HAUS7, HCN2, HDAC4, HDAC9, HEATR4, HECW2, HEXD, HHAT, HIC1, HIF1A, HIP1R, HIPK2, HIVEP3, HK1, HKDC1, HLF, HOATZ, HOXB3, HOXC13, HOXD10, HOXD3, HPCAL1, HPD,
HRH1, HS3ST1, HSD11B1, HSPB3, HSPG2, HTR3A, HTRA1, HYDIN, IFFO1, IFITM1, IFITM2, IFITM3, IFNGR1, IFT122, IFT20, IGF1, IGF1R, IGF2BP2, IGF2R, IGFBP7, IGFN1, IGSF9, IL19, IL1B, IL1RN,
IL20RA, IL31RA, IMMP2L, IPO5, IQCN, IQGAP1, IRAG1, IRF5, IRF7, ITGA11, ITGA5, ITGAE, ITPK1, ITPKB, JADE2, JPH2, KAT6B, KCNJ4, KCNK1, KCNK2, KCNK3, KCNMA1, KCNMB2, KCNQ1, KCNQ5,
KCNS1, KCTD10, KCTD5, KDM2A, KDM4C, KERA, KIAA0232, KIAA0319L, KIAA0513, KIAA0753, KIAA1217, KIAA1549, KIF13A, KIF13B, KIF3B, KIF5C, KIRREL3, KLC1, KLF12, KLF15, KLHDC7A, KLHL25, KLHL26, KLHL29, KLHL3,
KLHL5, KMT5A, KNDC1, KRCC1, KREMEN2, KRT16, KRT23, KRT33A, KRT80, KRTAP1-1, KRTAP1-3, KRTAP1-4, KRTAP1-5, KRTAP2-1, KRTAP2-2, KRTAP2-3, KRTAP2-4, LAMA2, LAMB3, LAMC1, LARP7, LARS2, LASP1, LDHA, LDHB,
LDLRAD2, LDLRAD3, LEPR, LETM1, LGALS12, LGALS3, LGALS3BP, LHFPL6, LIMD1, LIMS2, LIN28B, LIPC, LMCD1, LMOD2, LNPEP, LNX1, LOXL1, LPAR5, LPCAT3, LPIN1, LPP, LRBA, LRCH1, LRIG1, LRMDA,
LRP1, LRP11, LRRC42, LRRC8D, LRRFIP1, LSMEM1, LSP1, LTBP1, LTBP2, M1AP, MAB21L4, MACF1, MACROH2A1, MAD1L1, MAFF, MAML1, MAML3, MAP1LC3B, MAP1LC3B2, MAP3K20, MAP3K5, MARCHF4, MASP1, MBNL2, MCC,
MCCC2, MCMBP, MCOLN2, MCU, ME3, MED12L, MEF2A, MEFV, MEGF6, MET, MFAP4, MFAP5, MGAT5, MGLL, MGRN1, MGST1, MICAL2, MINDY4, MIS18A, MIS18BP1, MITF, MLLT1, MMP2, MMP7, MOB1B,
MOCS1, MORN1, MPG, MPP4, MPZL1, MRAS, MSRA, MTA1, MTHFD1L, MTSS1, MTSS2, MVD, MXRA8, MYH3, MYL3, MYL6B, MYL9, MYLK, MYO10, MYO1E, MYOF, NAA60, NALCN, NALF1, NAV2,
NBAS, NCAPD2, NCEH1, NCK1, NCKAP5, NCOR2, NCS1, NDEL1, NDFIP2, NDRG1, NECTIN4, NEIL1, NEK6, NEURL3, NFXL1, NGF, NGFR, NHEJ1, NHSL3, NIBAN2, NID1, NID2, NINJ2, NKAIN2, NLRP1,
NNMT, NOL10, NOL4L, NOS1AP, NOSTRIN, NOVA2, NPEPPS, NPFFR1, NPY2R, NR1D2, NR1H3, NR5A2, NREP, NRL, NSMAF, NSMCE2, NT5C2, NTM, NUAK1, NUPR1, NXN, OGDH, OLAH, OR2F2, OR51T1,
ORAI2, OSBPL5, OTOF, OTUD3, OTUD7B, OXR1, OXSR1, OXT, P4HA2, PADI3, PALLD, PAPPA, PARD3, PARD3B, PARN, PARP4, PATE4, PAX3, PBRM1, PBX1, PCCA, PCDH19, PCDH9, PCDHGA4, PCED1B,
PCGF3, PDCD1, PDE4C, PDE6B, PDE7B, PDGFC, PDLIM1, PDXK, PDYN, PDZK1, PDZK1IP1, PDZK1P1, PDZRN3, PELI2, PER1, PER3, PFKP, PGS1, PHACTR2, PHKG1, PHLDB2, PIGV, PIK3C2B, PIK3CD, PIK3R6,
PITPNM2, PITPNM3, PKD1L1, PKM, PLA2G5, PLAGL1, PLAUR, PLCB4, PLCE1, PLEKHA2, PLEKHA5, PLEKHA6, PLEKHF1, PLEKHG5, PLEKHG6, PLEKHH2, PLEKHH3, PLEKHM3, PLP1, PLXDC1, PLXNA2, PLXNA4, PLXNB2, PLXNC1, PMAIP1,
PMM1, PMP22, PNOC, PNPLA1, PNPLA7, PODXL, POLDIP2, POLQ, POSTN, POU2F2, PPARGC1B, PPFIA4, PPIL1, PPM1H, PPP1CC, PPP1R21, PPP1R3D, PPP2R2D, PRAG1, PRAM1, PRCP, PRDM10, PRDM11, PRDM15, PRDM16,
PRDM6, PRELP, PREX1, PRICKLE2, PRKACA, PRKAG2, PRKCA, PRKCH, PRKD2, PRKG1, PROSER2, PRPH2, PRR5L, PRRX2, PRSS22, PRSS50, PRUNE2, PSD3, PSMD8, PSMD9, PSMG3, PTGDR, PTH1R, PTK2B, PTPN14,
PTPRE, PTPRG, PTPRR, PURG, PXDN, PXT1, PYGM, PYROXD2, QTGAL, R3HDM4, RAB19, RAB1A, RAB3B, RABIF, RAI1, RALA, RAMP1, RAP2A, RAP2C, RAPGEFL1, RASA3, RBBP5, RBFOX3, RBM19, RBM20,
RBM5, RBMS1, RBPJL, RBPMS, RCSD1, RD3, REC8, REG1A, REG1B, RERE, RFTN1, RFX2, RGS1, RHBDL2, RHBG, RHCG, RHOBTB2, RHOBTB3, RIN1, RIN2, RIN3, RNF121, RNF128, RNF150, RNF166,
RNF216, RNLS, RO60, ROR2, RORA, RPA3, RPH3A, RPL10L, RPS5, RPS6KA2, RPS6KA6, RPTOR, RREB1, RTN4RL1, RUMY1, RUMY2, RUMY3, RUMY4, RUNX2, RYK, S100A4, SAMD10, SAMD4A, SAMD4B, SBF2,
SCG5, SCHIP1, SCN8A, SCNN1A, SCNN1G, SCOC, SCYL3, SDC4, SDK2, SEC14L5, SEC16B, SECTM1, SELENOI, SELENOO, SEMA3F, SEMA6D, SERGEF, SERINC5, SERPINB12, SERPING1, SF3B3, SFI1, SFTPB, SGCD, SGIP1,
SH2D6, SH3BP4, SH3D19, SH3GL1, SH3PXD2A, SH3PXD2B, SH3RF3, SH3TC2, SHLD1, SHROOM3, SIK3, SIPA1L1, SKI, SLA2, SLC13A4, SLC14A1, SLC16A1, SLC17A7, SLC1A3, SLC1A7, SLC22A15, SLC22A23, SLC24A4, SLC25A13, SLC27A2,
SLC35D4, SLC38A4, SLC39A8, SLC3A2, SLC44A4, SLC45A1, SLC49A3, SLC61A1, SLC6A6, SLC8A1, SLCO3A1, SLIT3, SLMAP, SLX4, SMAD3, SMAD4, SMAD6, SMAD9, SMARCD2, SMG6, SMG9, SMIM3, SMOX, SMURF1, SMYD3,
SNAP47, SND1, SNTB1, SNX21, SNX6, SOD3, SORBS2, SORL1, SPAG16, SPARCL1, SPART, SPG11, SPG7, SPIDR, SPIN1, SPOP, SPRED1, SPRED2, SPTBN1, SPTBN4, SQOR, SRCIN1, SRGAP3, SSPN, ST13,
ST13P4, ST13P5, ST3GAL6, ST6GALNAC2, ST6GALNAC5, ST7L, STARD13, STARD3NL, STAT5A, STEAP2, STIM1, STK10, STK24, STK40, STON1, STON1-GTF2A1L, STX18, SUFU, SUSD6, SVBP, SVIL, SYCE2, SYN2, SYNE2, SYNGAP1,
SYNJ2, SYNPO, SYT1, SYT12, SYTL3, TACC2, TACR1, TACR2, TANGO6, TARS3, TAS2R14, TBC1D2B, TBC1D4, TBC1D5, TBC1D8, TBCD, TBX19, TBX2, TCEA2, TCERG1L, TCOF1, TCP11L1, TCP11L2, TEAD1, TEDC2,
TEF, TENM4, TENT5B, TEX29, TG, THBS2, THRB, THY1, TICAM2, TIMM23, TIMM23B, TIMP1, TIMP3, TINAGL1, TKFC, TLE1, TLE3, TLN2, TLR1, TM4SF4, TMCO5A, TMEM131L, TMEM201, TMEM245, TMEM263,
TMEM94, TMOD3, TMPRSS6, TNC, TNIK, TNNI2, TNRC18, TNRC6A, TNS1, TNS2, TNS3, TNXA, TNXB, TOLLIP, TOM1L2, TPCN2, TPM3, TPT1, TPT1P8, TPTEP2-CSNK1E, TRAF3IP2, TRAPPC12, TRAPPC9, TRERF1, TRIM17,
TRIM35, TRIM40, TRIM59, TRIM61, TRIML2, TRIO, TRIP4, TRPC4, TRPM3, TRPM8, TRPV2, TSC2, TSC22D2, TSEN2, TSPAN11, TSPAN9, TTC27, TTC39C, TTC7A, TTC7B, TTLL10, TTYH3, TULP4, TUT4, TXNRD1,
TYRO3, UACA, UBASH3B, UBE2E1, UBE2E2, UBE2L6, UBE2M, UBE3B, UBXN7, UHRF1, ULK4, UMODL1, USP34, USP44, UVSSA, VAC14, VAV2, VAX1, VEGFA, VEPH1, VEZT, VOPP1, VPS13B, VPS13D, VPS41,
VPS52, VSX2, VTI1A, WASF3, WASHC5, WBP1L, WDFY1, WDR25, WDR27, WDR33, WDR45B, WDR48, WNT5A, WRNIP1, WWC2, WWOX, WWTR1, XPNPEP1, XPO6, XYLT1, YIPF4, ZBTB16, ZBTB18, ZBTB2, ZBTB38,
ZBTB47, ZC3H3, ZC3H6, ZDHHC14, ZDHHC23, ZFHX3, ZKSCAN1, ZMAT3, ZMAT5, ZMIZ1, ZMYM4, ZNF124, ZNF136, ZNF365, ZNF385B, ZNF438, ZNF483, ZNF607, ZNF608, ZNF670, ZNF688, ZNF710, ZNF827, ZP3, ZRANB3,
ZYX

Study: PMC9996951
